# bisphosphoglycerate mutase activity

Organism: Rattus norvegicus
Source: Gene Ontology annotations
Aspect: molecular function
Evidence codes: IEA electronic annotation; ISO sequence orthology; ISS sequence or structural similarity

Catalysis of the reaction: 3-phospho-D-glyceroyl phosphate = 2,3-bisphospho-D-glycerate.

Genes annotated directly (3):
- Bpgm (bisphosphoglycerate mutase): enables, IEA; ISO
- Pgam1 (phosphoglycerate mutase 1): enables, IEA; ISS; ISO
- Pgam2 (phosphoglycerate mutase 2): enables, IEA; ISS

Identifier: GO:0004082
Parent terms: is a intramolecular phosphotransferase activity
